Organism: Escherichia coli K-12
Source: Gene Ontology annotations
Aspect: biological process
Evidence codes: EXP inferred from experiment; IBA biological aspect of ancestor; IDA direct assay; IMP mutant phenotype; TAS traceable author statement

Genes annotated directly (4):
- cca (fused CCA tRNA nucleotidyltransferase/phosphohydrolase): acts upstream of or within, IMP PMID:7685099
- rtcB (RNA-splicing ligase): acts upstream of or within, EXP PMID:21757685 | involved in, TAS PMID:21224389; IBA
- alkB (DNA oxidative demethylase): involved in, IDA PMID:12594517
- hchA (protein/nucleic acid deglycase 1): acts upstream of or within, IMP PMID:28596309

GO term: RNA repair
Any process that results in the repair of damaged RNA.
Identifier: GO:0042245
Parent terms: is a RNA metabolic process
